Organism: Homo sapiens
Source: Harmonizome
Sets of proteins targeted by drugs by data aggregation

## JNJ-799760
Genes: ASIC1

## WH-4-023
Genes: SRC, LCK

## PRINOMASTAT
Genes: MMP7, MMP13, MMP14, MMP3, MMP2, MMP9

## PF-07799933
Genes: NRAS, BRAF

## CACCINH-A01
Genes: ANO1

## (S)-PIA
Genes: ADORA2B, ADORA1, ADORA3, ADORA2A

## TESTOSTERONE BUCYCLATE
Genes: AR

## ISOVANILLIN
Genes: AOX1

## METAPROTERENOL SULFATE
Genes: ADRB2

## 4'-DEMETHYLEPIPODOPHYLLOTOXIN
Genes: AR

## RJG-2051
Genes: AKR1C3

## LUF7602
Genes: ADORA1, ADORA3, ADORA2A

## HUPERZINE A
A sesquiterpene alkaloid isolated from a club moss Huperzia serrata that has been shown to exhibit neuroprotective activity. (Chemical Entities of Biological Interest Ontology, CHEBI_78330)
Genes: ACHE

## ATM INHIBITOR M 3541
Genes: ATM

## LY2452473
Genes: AR

## PHENYLPROPANOLAMINE HYDROCHLORIDE
Genes: ADRA1A, SLC6A2

## BEAUVERICIN
A trimeric cyclodepsipeptide composed from alternating methylphenylalanyl and hydroxyvaleryl residues. (Chemical Entities of Biological Interest Ontology, CHEBI_3000)
Genes: BCL2

## AMFONELIC ACID
Genes: HIF1A

## [3H]-IPP
Genes: SLC15A1

## VILANTEROL .ALPHA.-PHENYL CINNAMATE
Genes: ADRB2

## AZ13824374
Genes: ATAD2

## CHEMBL:CHEMBL577673
Genes: NPSR1, AR

## VTP-27999
Genes: REN

## BENZETHONIUM
Genes: USP1, CYP2D6

## RECOMBINANT FIBROBLAST GROWTH FACTOR 4
Genes: NODAL

## RIFAMYCIN SV
Genes: SLCO1A2, SLCO2B1, SLCO1B3, SLCO1B1

## PYRIDOXAL PHOSPHATE ANHYDROUS
Genes: ABAT, CYP2E1, F2

## ZOMEPIRAC SODIUM
Genes: GMNN, VDR, AR

## YANGONIN
Genes: AHR, CXCL8, NFE2L2

## CR 1447
Genes: ESR2, AR


Collection: DGIdb Drug Targets 2026
